Organism: Homo sapiens
Source: Alliance of Genome Resources disease annotations
Evidence codes: IAGP association of genotype and phenotype

Associated genes (1):
- TRPM6 (transient receptor potential cation channel subfamily M member 6): implicated, IAGP

Disease: intestinal hypomagnesemia 1
A hypomagnesemia characterized by very low serum magnesium levels due to defects in intestinal absorption and kidney excretion and secondary hypocalcemia that has material basis in homozygous or compound heterozygous mutations in the TRPM6 gene on chromosome 9q21.
Identifier: DOID:0060883
Synonyms: HOMG1; HSH; hypomagnesemia caused by selective magnesium malabsorption; hypomagnesemia intestinal type 1; hypomagnesemia with secondary hypocalcemia; hypomagnesemic tetany
Parent terms: is a primary hypomagnesemia; is a Hypocalcemia
